# peripheral primitive neuroectodermal tumor cell

Organism: Homo sapiens
Source: Harmonizome dataset TISSUES Text-mining Tissue Protein Expression Evidence Scores
Set type: tissue
Association: protein-tissue associations from automated text-mining of biomedical literature
Measurement: association by text-mining

One of a remarkable group of tumors that originate in cells from the primitive neural crest and share the same reciprocal translocation between chromosomes 11 and 22 and the same patterns of biochemical and oncogene expression. Some primitive neuroectodermal tumors (PNETs) occur in the brain while others (the peripheral PNETs) occur in sites outside the brain such as in the extremities, pelvis, and the chest wall. (BRENDA Tissue and Enzyme Source Ontology, BTO_0004261)

Genes (70):
- EWSR1 (EWS RNA binding protein 1)
- SIM1 (SIM bHLH transcription factor 1)
- CD99 (CD99 molecule (Xg blood group))
- ITGA6 (integrin subunit alpha 6)
- GLI1 (GLI family zinc finger 1)
- GLYCTK (glycerate kinase)
- NF1 (neurofibromin 1)
- LRATD2 (LRAT domain containing 2)
- PTCH1 (patched 1)
- EIF2AK3 (eukaryotic translation initiation factor 2 alpha kinase 3)
- NSMCE2 (NSE2 SUMO ligase component of SMC5/6 complex)
- ITGA2 (integrin subunit alpha 2)
- MIR186 (microRNA 186)
- GRP (gastrin releasing peptide)
- PROM1 (prominin 1)
- RASSF1 (Ras association domain family member 1)
- SHH (sonic hedgehog signaling molecule)
- CFLAR (CASP8 and FADD like apoptosis regulator)
- CD177 (CD177 molecule)
- TRIB1 (tribbles pseudokinase 1)
- KIF1A (kinesin family member 1A)
- PLA2G1B (phospholipase A2 group IB)
- VIPR2 (vasoactive intestinal peptide receptor 2)
- SCG2 (secretogranin II)
- KIF1B (kinesin family member 1B)
- PCCA (propionyl-CoA carboxylase subunit alpha)
- PPP1R12A (protein phosphatase 1 regulatory subunit 12A)
- NDUFB9 (NADH:ubiquinone oxidoreductase subunit B9)
- MTSS1 (MTSS I-BAR domain containing 1)
- PDGFC (platelet derived growth factor C)
- HRAS (HRas proto-oncogene, GTPase)
- CGB7 (chorionic gonadotropin subunit beta 7)
- CGB5 (chorionic gonadotropin subunit beta 5)
- DMBT1 (deleted in malignant brain tumors 1)
- CGB3 (chorionic gonadotropin subunit beta 3)
- CGB8 (chorionic gonadotropin subunit beta 8)
- TNFSF10 (TNF superfamily member 10)
- VEGFB (vascular endothelial growth factor B)
- DDX19B (DEAD-box helicase 19B)
- CHGB (chromogranin B)
- DCXR (dicarbonyl and L-xylulose reductase)
- FGFR2 (fibroblast growth factor receptor 2)
- FGFR1 (fibroblast growth factor receptor 1)
- VIPR1 (vasoactive intestinal peptide receptor 1)
- IGF1R (insulin like growth factor 1 receptor)
- MAP1B (microtubule associated protein 1B)
- SFRP1 (secreted frizzled related protein 1)
- NEFM (neurofilament medium chain)
- ENO2 (enolase 2)
- FHIT (fragile histidine triad diadenosine triphosphatase)
- CHGA (chromogranin A)
- TP53 (tumor protein p53)
- TNIP1 (TNFAIP3 interacting protein 1)
- NEFH (neurofilament heavy chain)
- PIDD1 (p53-induced death domain protein 1)
- NFIC (nuclear factor I C)
- NFIX (nuclear factor I X)
- S100A4 (S100 calcium binding protein A4)
- NGF (nerve growth factor)
- PI3 (peptidase inhibitor 3)
- NRG1 (neuregulin 1)
- CDKN2A (cyclin dependent kinase inhibitor 2A)
- CASP8 (caspase 8)
- FADD (Fas associated via death domain)
- IGFBP2 (insulin like growth factor binding protein 2)
- CTNNB1 (catenin beta 1)
- MAP4 (microtubule associated protein 4)
- FOS (Fos proto-oncogene, AP-1 transcription factor subunit)
- TGFB3 (transforming growth factor beta 3)
- PDPN (podoplanin)
